Organism: Xenopus tropicalis
Source: Gene Ontology annotations
Aspect: molecular function
Evidence codes: IEA electronic annotation

Genes annotated directly (1):
- LOC108645448: enables, IEA

GO term: xylose isomerase activity
Catalysis of the reaction: alpha-D-xylose = alpha-D-xylulofuranose.
Identifier: GO:0009045
Parent terms: is a intramolecular oxidoreductase activity, interconverting aldoses and ketoses
